Gene set: HP_4_5_TOE_SYNDACTYLY
Species: Homo sapiens
Database: MSigDB 2026.2.Hs, Human Phenotype Ontology
Description: 4-5 toe syndactyly. Syndactyly with fusion of toes four and five. [https://orcid.org/0009-0006-4530-3154]
Exact source: HP:0004692

Members (16):
- CCNQ (cyclin Q)
- HOXD13 (homeobox D13)
- LRRC8C (leucine rich repeat containing 8 VRAC subunit C)
- MAP3K20 (mitogen-activated protein kinase kinase kinase 20)
- MYCN (MYCN proto-oncogene, bHLH transcription factor)
- NECTIN4 (nectin cell adhesion molecule 4)
- NSDHL (NAD(P) dependent 3-beta-hydroxysteroid dehydrogenase NSDHL)
- NSUN2 (NOP2/Sun RNA methyltransferase 2)
- PSMD12 (proteasome 26S subunit, non-ATPase 12)
- RBBP8 (RB binding protein 8, endonuclease)
- SALL1 (spalt like transcription factor 1)
- SF3B4 (splicing factor 3b subunit 4)
- TBX15 (T-box transcription factor 15)
- TELO2 (telomere maintenance 2)
- TMEM231 (transmembrane protein 231)
- TOP2B (DNA topoisomerase II beta)
